PMC4243378-13059 2014 494 MOESM1 ESM.xlsx-S1 18 Bcell CIITA Upstream reg-B Cells CE Marks CIITA Overlapping RFX5 RFX5
Homo sapiens, Enrichr library Rummagene transcription factors

Study: PMC4243378
Set type: gene sets mined from supplementary tables of open-access papers
Resource: https://rummagene.com/

Genes (56):
ATF2, ATF6, CIITA, CNOT7, CREB1, CTCF, DRAP1, ELK3, FOXL2, GTF2B, HDAC5, HDAC6, HDAC9, HMGN1, HSF1, IRF1, IRF2, JUN, KLF9, MED14, MEF2A, NANOG, NANOGP1, NANOGP8, NCOA6,
NCOR2, NLRC5, NR3C1, NR3C2, PGR, PML, RBPJ, REL, RELB, RFX5, RFXANK, RFXAP, RUNX1T1, SATB1, SIN3A, SMARCA4, SRF, STAT3, TAF5, TAF6, TBP, TBPL1, TP53, TRIM29, TSC22D3,
USF1, USF2, VAV1, YES1, ZFP36, ZNF366
